Regulator (lncRNA or gene): LINC01093 (long independently transcribed non-coding RNA 1093)
Species: Homo sapiens
Database: LncTarD

Positively regulated targets (1):
- IGF2BP1 (insulin like growth factor 2 mRNA binding protein 1): Hepatocellular carcinoma, interact with protein, cell proliferation(+);cell metastasis(+);cancer progression(-); PMID 30790682

Negatively regulated targets (1):
- GLI1 (GLI family zinc finger 1): Hepatocellular carcinoma, interact with protein, cell proliferation(+);cell metastasis(+);cancer progression(-); PMID 30790682
